# atrial heart septal defect 3

Organism: Rattus norvegicus
Source: Alliance of Genome Resources disease annotations
Evidence codes: IEA electronic annotation

An atrial heart septal defect type 3 that has material basis in heterozygous mutation in the myosin heavy chain-6 gene (MYH6) on chromosome 14q12.

Associated genes (1):
- Myh6 (myosin heavy chain 6): implicated via orthology, IEA based on MYH6 (Hsa)

Identifier: DOID:0110108
Synonyms: ASD3; atrial septal defect 3
Parent terms: is a atrial heart septal defect; is a genetic disease
